MYC (MYC proto-oncogene, bHLH transcription factor)
Homo sapiens, ChEA3 tissue library, cervix

Content: genes co-expressed with the factor in samples of this tissue

Co-expressed genes (300):
NLE1, GEMIN4, TCOF1, NAT10, EDC3, MAFK, CPNE7, PPP1R26, PLCD3, DHX37, PPRC1, AVPI1, BRPF1, TMCO6, EXOC3, ATXN2L, IGHMBP2, SHMT2, CPSF7, STC2, SIK1, MCM2, CHAF1A, SIM2, RASIP1,
PHGDH, DROSHA, HAUS7, ZNF689, SNRNP200, SF1, PFAS, SLCO4A1, ACTMAP, PEX10, AARS1, SETD1B, EIF3B, ENTR1, SMARCA4, TRAP1, GRAMD1B, SLC6A9, SYVN1, SMOC1, P4HTM, DNAJA3, MISP, RPAP1, LRP5,
CLPTM1L, POM121, GARS1, ERFE, CHERP, RPL28, TRAF2, POLD2, NPRL3, MAP2K5, BCAN, LONP1, MYBBP1A, XXYLT1, VPS4A, ACY1, MED12, TRMT1, PRR3, TBL2, TCIM, FHL3, PELP1, CCDC97, TCEA2,
ADGRE5, MFSD12, KIAA1549, EXOSC5, ARAF, PYCR2, CDK16, CLK3, CSGALNACT1, SH2D4A, GPATCH4, NKAIN4, ZNF263, PRICKLE3, FLAD1, CCAR2, TLCD3A, EEFSEC, FARSA, RUSF1, NOLC1, MEPCE, ILF3, SETD1A, USP21,
TM4SF1, PABPC4, FNDC8, CCDC71, TUT1, NEURL1, RBM14, TUBGCP4, POLL, IPO4, UTP25, RPRML, MCM3, MN1, GTPBP3, WWC1, SLC46A1, CAD, EEF2, VARS1, RPL37, TFAP2A, STAT5B, BRD2, RAD23A,
PPAN, ULK1, NCKIPSD, CLPB, GCDH, POLR3D, NDUFV1, CNNM3, IMPA2, INPPL1, POLG, ZNF384, SCARB1, RCOR2, NOL6, HOXC10, USP19, DUSP8P5, RFWD3, C11orf24, GSE1, TWNK, MRM1, IGF1R, URB2,
PRSS21, TRIM11, AAAS, CPSF4, PITPNM2, SLC19A1, ADAMTS7P3, DDX56, UBQLN2, NUP188, MCM7, RRP12, CSPG5, OTUD5, BRD4, PCK2, SART3, ATP13A1, NOP16, KCTD15, BAG1, SETDB1, LAS1L, MYPN, E2F1,
DDIT4, GEMIN5, THOP1, ACBD4, KIF21B, POM121C, BCOR, TEKTIP1, RNF167, ERGIC1, RBM10, MYO1E, PUS1, JADE2, TMEM11, PHF12, KRT80, SMYD5, MCM4, WIZ, NOC2L, SDHA, UBAP2L, MCRIP2P1, FAM86C2P,
BIRC7, TARS2, MTG2, OSBP2, ARMC6, PIGT, MED24, RTL6, GCN1, PRCC, RNPS1, RPTOR, DNAAF5, DNMT1, DDX54, NOP2, ZIC2, TMPRSS9, CRTC1, EDC4, RNASEH2A, ITPR3, CCDC86, DDX31, CARS2,
LAGE3P1, RNF40, XPO6, TYRO3, AC012358.4, FMNL1, MRPS30, ZNF335, RAP1GAP2, SFSWAP, ATAD3A, FHOD1, PGLS, CLUH, CYP2W1, AKAP8, AKAP1, TERT, CRTC3, KIF22, IMPDH2, SOWAHC, ASPDH, POGK, RORC,
SUGP1, TLE3, CIZ1, SCAP, MOCOS, AFG2B, NECAB3, YY2, MTA1, DHX30, TLCD1, MACROD1, INTS5, B4GALT7, GPANK1, DDX41, COBL, HMG20B, POLR3E, PYCR1, SEC16A, SYNPO, SLC12A7, SLC16A13, DHX38,
TUBB8P1, SLC27A2, PACSIN3, MAP7, PHKA1, C8orf58, MID1IP1, CHAMP1, NSUN5, KAT2A, ABCF2, FGD1, ARRDC2, COLGALT1, ZNF408, NPEPL1, KCNAB2, VPS33B, DARS2, RACK1, ZNF609, ARHGEF16, KCTD13, ORC1, SLC22A5
